# Neuromuscular Junction Development (GO:0007528)

Organism: Homo sapiens
Source: Enrichr library GO Biological Process 2026
Set type: genes annotated to a Gene Ontology biological process
Resource: http://www.geneontology.org/

Genes (20):
ANK3, PPFIBP2, NEDD4, LRRK2, PPFIBP1, GPHN, MUSK, CHRNA1, LRP4, NEDD4L, ZC4H2, DCTN1, F2R, DOK7, AGRN, KY, PDZRN3, DVL1, CACNB2, DNAJA3
